# caspase complex

Organism: Macaca mulatta
Source: Gene Ontology annotations
Aspect: cellular component
Evidence codes: IBA biological aspect of ancestor; IEA electronic annotation

A protein complex that contains one or more cysteine-type endopeptidases (also called caspases), which give the complex a peptidase activity with specificity for the hydrolysis of aspartyl bonds. These complexes may be involved e.g. in apoptotic or inflammation processes.

Genes annotated directly (4):
- CASP8 (caspase 8): part of, IEA
- CASP9 (caspase 9): part of, IEA
- CFLAR (CASP8 and FADD like apoptosis regulator): part of, IBA; IEA
- FADD (Fas associated via death domain): part of, IEA

Further genes annotated to more specific terms (8):
A0A1D5R5G3, CAPN2, CAPNS1, GPAA1, PIGK, PIGS, PIGT, PIGU

Identifier: GO:0008303
Synonyms: cysteine-type endopeptidase complex
Parent terms: is a endopeptidase complex
Child terms with annotated genes: GPI-anchor transamidase complex (5); calpain complex (3)
